glutathione dehydrogenase (ascorbate) activity
Bos taurus, Gene Ontology annotations

Catalysis of the reaction: dehydroascorbate + 2 glutathione = L-ascorbate + glutathione disulfide.

Identifier: GO:0045174
Synonyms: dehydroascorbate reductase activity
Parent terms: is a glutathione disulfide oxidoreductase activity; is a antioxidant activity; is a oxidoreductase activity, acting on a sulfur group of donors, quinone or similar compound as acceptor
Aspect: molecular function
Evidence codes: IBA biological aspect of ancestor; IEA electronic annotation; ISS sequence or structural similarity

Genes annotated directly (3):
- LOC785216 (glutathione S-transferase omega-1): enables, IEA
- CLIC1 (chloride intracellular channel 1): enables, IEA; ISS
- GSTO2 (glutathione S-transferase omega 2): enables, IEA; IBA
